Organism: Rattus norvegicus
Source: Gene Ontology annotations
Aspect: molecular function
Evidence codes: IEA electronic annotation; ISO sequence orthology; ISS sequence or structural similarity

Genes annotated directly (4):
- Nsd2 (nuclear receptor binding SET domain protein 2): enables, IEA; ISO
- Nsd1 (nuclear receptor binding SET domain protein 1): enables, IEA; ISO
- Setmar (SET and mariner transposase domain methyltransferase): enables, IEA; ISS; ISO
- Smyd3 (SET and MYND domain containing 3): enables, ISO

GO term: histone H3K36 dimethyltransferase activity
Catalysis of the reaction: L-lysyl36-[histone H3] + 2 S-adenosyl-L-methionine = 2 H+ + N6,N6-dimethyl-L-lysyl36-[histone H3] + 2 S-adenosyl-L-homocysteine. This reaction is the successive addition of two methyl groups to the lysine residue at position 36 of histone H3, producing histone H3K36me2.
Identifier: GO:0140954
Synonyms: histone H3K36 dimethylase activity; histone H3K36 mono/dimethylase activity; histone lysine N-dimethyltransferase activity (H3-K36 specific)
Parent terms: is a histone H3K36 methyltransferase activity
